GO term: negative regulation of G1/S transition of mitotic cell cycle
Species: Dictyostelium discoideum
Database: Gene Ontology annotations
Description: Any signaling pathway that decreases or inhibits the activity of a cell cycle cyclin-dependent protein kinase to modulate the switch from G1 phase to S phase of the mitotic cell cycle.
Identifier: GO:2000134
Parent terms: is a negative regulation of mitotic cell cycle phase transition; is a negative regulation of cell cycle G1/S phase transition; is a regulation of G1/S transition of mitotic cell cycle
Regulates: negatively regulates G1/S transition of mitotic cell cycle
Aspect: biological process
Evidence codes: IBA biological aspect of ancestor

Genes annotated directly (1):
- rblA (Rb-like protein): involved in, IBA
